microRNA set: pyridoxamine-phosphate oxidase activity (GO:0004733)
Species: Homo sapiens
Database: miEAA, GO Annotations indirect mature

microRNAs (41):
hsa-miR-139-3p hsa-miR-3926 hsa-miR-6509-5p hsa-miR-16-5p hsa-miR-2115-5p hsa-miR-4433a-3p hsa-miR-370-5p hsa-miR-15a-5p hsa-miR-6088 hsa-miR-4531 hsa-miR-2054 hsa-miR-4424 hsa-miR-516a-3p hsa-miR-548s hsa-miR-15b-5p hsa-miR-516b-3p hsa-miR-571 hsa-miR-1252-3p hsa-miR-4786-5p hsa-miR-143-3p hsa-miR-30a-5p hsa-miR-4800-3p hsa-miR-1270 hsa-miR-495-5p hsa-miR-4768-3p
hsa-miR-18a-5p hsa-miR-339-5p hsa-miR-4770 hsa-miR-7162-5p hsa-miR-3121-3p hsa-miR-670-5p hsa-miR-4709-5p hsa-miR-195-5p hsa-miR-421 hsa-miR-620 hsa-miR-382-5p hsa-miR-6849-3p hsa-miR-4708-5p hsa-miR-3190-5p hsa-miR-3646 hsa-miR-376a-5p
